developmental and epileptic encephalopathy 89
Mus musculus, Alliance of Genome Resources disease annotations

A developmental and epileptic encephalopathy characterized by onset in the first days or months of life of seizures, profound global developmental delay with impaired intellectual development, absent speech, axial hypotonia, and spastic quadriparesis that has material basis in homozygous or compound heterozygous mutation in the GAD1 gene on chromosome 2q31.1.

Identifier: DOID:0112223
Synonyms: DEE89; early infantile epileptic encephalopathy 89
Parent terms: is a early infantile epileptic encephalopathy; is a autosomal recessive disease; is a developmental and epileptic encephalopathy
Evidence codes: IEA electronic annotation

Associated genes (1):
- Gad1 (glutamate decarboxylase 1): implicated via orthology, IEA based on GAD1 (Hsa)
